Organism: Xenopus laevis
Source: Gene Ontology annotations
Aspect: cellular component
Evidence codes: IEA electronic annotation

Genes annotated directly: part of, IEA (4):
rabggtb.L, chm.S, chm.L, rabggtb.S

GO term: Rab-protein geranylgeranyltransferase complex
An protein-containing complex which catalyzes of the transfer of a geranyl-geranyl group from geranylgeranyl pyrophosphate to a Rab protein. In mammals it is composed of an alpha and a beta subunit, and associates with an accessory protein Rep (Rab escort protein).
Identifier: GO:0005968
Synonyms: GGTase-II complex; Rab geranylgeranyltransferase complex; RabGGTase complex
Parent terms: is a transferase complex; part of cytoplasm
